# life

Organism: Homo sapiens
Source: Harmonizome dataset GeneRIF Biological Term Annotations
Set type: biological term
Association: gene-biological term associations from literature-supported statements describing functions of genes
Measurement: association by literature curation

Genes (377):
ABCB1, ABCE1, ACE, ACP1, ACTR2, ACTR3, ACVRL1, ADAM33, ADH1B, ADIPOQ, AFP, AGO2, AIFM1, AIRE, AKR1B1, ALDH1A1, ALPP, AMH, ANGPT1, APOA1, APOD, APOE, APP, AQP2, ARF4,
ARF5, ATRIP, AVPR1A, BAG1, BAG3, BAIAP2, BAX, BCAP31, BDKRB2, BDNF, BECN1, BMI1, BRCA1, BRCA2, BRD4, BST1, CACNA2D2, CASP1, CASP3, CASR, CCL11, CCL22, CCR10, CCR9, CD34,
CD38, CD40LG, CD81, CDC25A, CDH1, CDK2, CDK4, CDKL5, CDKN1A, CDKN2A, CERS1, CETP, CFLAR, CFTR, CHAT, CHEK2, CHFR, CHRNA5, CLDN3, CLU, COCH, COL3A1, COL4A1, COMT, CPT2,
CR1, CRHR1, CRK, CRP, CRYAA, CST3, CTSB, CXCL8, CYBB, CYP2D6, CYP2E1, CYP3A4, CYP3A7, DAGLA, DCX, DDB1, DDX21, DHH, DHX9, DIO3, DISC1, DLX3, DNAL1, DRD2, DRD4,
DRD5, EDN1, EEF2K, EGFR, ELANE, ENDOG, EPAS1, EPO, ERN1, ESR1, EXO1, F2, F2RL1, FADS1, FADS2, FBN1, FGF21, FGF23, FLG, FLT3, FOS, FOXO1, FOXO3, FTO, GABRA2,
GAL, GALR1, GALR2, GALR3, GAPDH, GDF5, GDNF, GH1, GHR, GHRL, GHSR, GJB2, GRHL2, GRIN1, GRIN2B, GRK2, GRP, GSDMA, GSK3B, GSR, GSTP1, GUCA1A, GUSB, HBA1, HCP5,
HDAC1, HDAC2, HDAC4, HHIP, HIF1A, HLA-C, HLA-DPA1, HLA-DPB1, HLA-DRB1, HMGB1, HNF1A, HNF1B, HNF4A, HNRNPA1, HNRNPH1, HOXA5, HSD11B2, HSD17B4, HSF1, HSPA4, HSPA5, HTR1A, HTR2A, HTR5A, ICAM1,
IDO1, IFNB1, IFNG, IFNW1, IGF1, IGF1R, IGF2, IGFBP1, IGFBP3, IHH, IL10, IL13, IL15, IL17A, IL1A, IL1B, IL21, IL2RA, IL4, IL6, IMPG2, INS, IRF1, ITGAM, ITGB2,
JUN, KCNJ11, KCNQ2, KCNQ3, KL, KLK3, KRT16, KRT19, LDB3, LEP, LEPQTL1, LGALS3, LPL, LRP1, LRRK2, LTA, MAOA, MAP4, MAPK1, MAPK14, MAPKAPK2, MAPT, MAVS, MC4R, MECP2,
MET, MGMT, MIF, MIR122, MIR145, MIR190A, MKI67, MOG, MPL, MPO, MRE11, MT-TV, MTOR, MTTP, MUTYH, MYBPC3, MYO7A, NAMPT, NAT2, NCAM1, NCR3, NDRG2, NEU1, NEU3, NFKB1,
NFKB2, NFKBIA, NOTCH1, NPHS2, NPPA, NPPB, NPPC, NPSR1, NR0B2, NR3C1, NR3C2, NR5A1, NTF3, NTRK1, NTRK2, NTRK3, OGG1, OPRM1, ORMDL3, OXT, OXTR, PAH, PER2, PGM1, PICALM,
PIDD1, PIK3CA, PLIN3, PON1, POU1F1, PPARD, PPARG, PPIA, PRKAB1, PRKCD, PRKCH, PRPF19, PSEN1, PTGS2, PTH, PTPN2, PTPN22, RAB11FIP2, RAB1A, RAB27A, RAPSN, RARB, RBX1, RELN, RET,
RETN, RGR, RIGI, RNASE2, RNASE3, RPE65, RPGRIP1, RPS27, RPS3, RYR1, RYR3, SELL, SEMA4D, SERPINA1, SFTPC, SHC1, SHH, SIPA1L1, SIRT1, SLC2A1, SLC4A1, SLC6A2, SLC6A4, SNCA, SNTB2,
SOD1, SOX9, SPAST, SPTB, SRD5A2, SRFBP1, STAT3, STIM2, STOM, SYNCRIP, TBC1D20, TCF4, TEC, TEK, TERT, TGFB1, TGFB2, TH, THBS1, TLR1, TLR2, TLR3, TLR4, TLR6, TLR9,
TMSB10, TMSB4X, TNF, TNPO3, TOR1B, TP53, TPH2, TPM2, TRAF1, TRPC3, TSLP, TTBK2, TTR, TXNIP, UBASH3A, UBE3A, UCP2, UGT1A6, UMOD, VDR, VEGFA, VIM, VTRNA2-1, WNT1, WNT16,
XRCC6, ZAR1
